Organism: Macaca mulatta
Source: Gene Ontology annotations
Aspect: biological process
Evidence codes: IBA biological aspect of ancestor; IEA electronic annotation

Genes annotated directly (2):
- MPL (MPL proto-oncogene, thrombopoietin receptor): involved in, IEA
- RBM15 (RNA binding motif protein 15): involved in, IEA

Genes annotated directly: involved in, IBA; IEA (5):
CDC20, JAK2, SH2B3, STAT5A, THPO

GO term: thrombopoietin-mediated signaling pathway
The series of molecular signals initiated by thrombopoietin binding to its receptor on the surface of a target cell, and ending with the regulation of a downstream cellular process, e.g. transcription.
Identifier: GO:0038163
Synonyms: THPO signaling pathway; THPO/MPL signaling pathway; thrombopoietin receptor signaling pathway
Parent terms: is a chemokine-mediated signaling pathway
